Organism: Dictyostelium discoideum
Source: Gene Ontology annotations
Aspect: molecular function
Evidence codes: IBA biological aspect of ancestor; IEA electronic annotation; ISS sequence or structural similarity

Genes annotated directly (3):
- cyc1 (cytochrome c1): enables, IEA; ISS; IBA
- cytB: contributes to, IBA | enables, IEA
- ucr (Rieske iron-sulfur protein): enables, IEA

GO term: quinol-cytochrome-c reductase activity
Enables the transfer of a solute or solutes from one side of a membrane to the other according to the reaction: a quinol + 2 Fe(III)-cytochrome c = a quinone + 2 Fe(II)-cytochrome c + 2 H+(out).
Identifier: GO:0008121
Parent terms: is a electron transfer activity; is a proton transmembrane transporter activity; is a oxidoreduction-driven active transmembrane transporter activity; is a oxidoreductase activity, acting on diphenols and related substances as donors; is a active monoatomic ion transmembrane transporter activity
